Organism: Homo sapiens
Source: DSigDB
Evidence: ChEMBL activity

Targets (3):
- CYP2C19 (cytochrome P450 family 2 subfamily C member 19): AC50 1995.26 nM; Potency 1995.3 nM
- CYP2C9 (cytochrome P450 family 2 subfamily C member 9): Potency 6309.6 nM; AC50 6309.57 nM
- CYP1A2 (cytochrome P450 family 1 subfamily A member 2): AC50 12589.2 nM

Compound: aniracetam
